Highly expressed in Intestinal epithelial cell
Mus musculus, miEAA, Cellular miRNAome Highly expressed mature

microRNAs (10):
- mmu-let-7c-5p
- mmu-miR-100-5p
- mmu-miR-10a-5p
- mmu-miR-127-3p
- mmu-miR-143-3p
- mmu-miR-21a-5p
- mmu-miR-22-3p
- mmu-miR-222-3p
- mmu-miR-27a-3p
- mmu-miR-92a-3p
